Organism: Homo sapiens
Source: TFLink, small-scale evidence

Targets (3):
- MYH6 (myosin heavy chain 6): inferred by curator [TRRUST]; PMID 29087512, 18805276
- MYL7 (myosin light chain 7): inferred by curator [TRRUST]; PMID 29087512, 18805276
- NPPA (natriuretic peptide A): chromatin immunoprecipitation assay, inferred by curator [ReMap, TRRUST]; PMID 29126285, 29087512, 18805276

Transcription factor: JARID2 (jumonji and AT-rich interaction domain containing 2)
